Organism: Homo sapiens
Source: Harmonizome dataset PFOCR Pathway Figure Associations 2023
Set type: pathway

Genes (7):
TGFBR1, RHO, TF, STRAP, CDC42, EGF, GSK3B

Gene set: PMC2796203__F1
Targeting the Transforming Growth FactorB Signaling Pathway in Human Cancer (Pathway Figure Optical Character Recognition, )
Study: PMC2796203
Link: https://pfocr.wikipathways.org/figures/PMC2796203__F1.html
